UDP-galactosyltransferase activity
Homo sapiens, Harmonizome dataset GO Molecular Function Annotations 2023

Catalysis of the transfer of a galactose group from UDP-galactose to an acceptor molecule. (Gene Ontology, GO_0035250)

Link: http://amigo.geneontology.org/amigo/term/GO:0035250
Set type: molecular function
Association: gene-molecular function associations from curated gene annotations
Measurement: association by literature curation

Genes (20):
B4GALT6, UGT8, B4GALT7, B3GALT1, B3GNT1, B3GALT2, B3GNT7, B3GNT2, B3GALNT1, QTGAL, B4GALT5, B3GALT5, B3GNT5, B3GALT4, B3GNT3, B3GALT6, A3GALT2, B4GALT1, B3GNT4, B4GALT4
